hsa-miR-887
Homo sapiens, Harmonizome dataset TargetScan Predicted Conserved microRNA Targets

microRNA 887. microRNAs (miRNAs) are short (20-24 nt) non-coding RNAs that are involved in post-transcriptional regulation of gene expression in multicellular organisms by affecting both the stability and translation of mRNAs. miRNAs are transcribed by RNA polymerase II as part of capped and polyadenylated primary transcripts (pri-miRNAs) that can be either protein-coding or non-coding. The primary transcript is cleaved by the Drosha ribonuclease III enzyme to produce an approximately 70-nt stem-loop precursor miRNA (pre-miRNA), which is further cleaved by the cytoplasmic Dicer ribonuclease to generate the mature miRNA and antisense miRNA star (miRNA*) products. The mature miRNA is incorporated into a RNA-induced silencing complex (RISC), which recognizes target mRNAs through imperfect base pairing with the miRNA and most commonly results in translational inhibition or destabilization of the target mRNA. The RefSeq represents the predicted microRNA stem-loop. [provided by RefSeq, Sep 2009] (NCBI Entrez Gene Database, 100126347)

Link: http://www.targetscan.org/cgi-bin/targetscan/vert_70/targetscan.cgi?mirg=hsa-miR-887
Set type: microRNA
Association: target gene-microRNA associations predicted using conserved miRNA seed sequences
Measurement: association by computational motif search

Genes (10):
- SHANK3 (SH3 and multiple ankyrin repeat domains 3)
- GSK3A (glycogen synthase kinase 3 alpha)
- PURB (purine rich element binding protein B)
- ATP2B2 (ATPase plasma membrane Ca2+ transporting 2)
- SPATA2 (spermatogenesis associated 2)
- CASK (calcium/calmodulin dependent serine protein kinase)
- PDZRN3 (PDZ domain containing ring finger 3)
- IGLON5 (IgLON family member 5)
- RBM19 (RNA binding motif protein 19)
- NFAT5 (nuclear factor of activated T cells 5)
